GO term: protein localization to membrane raft
Species: Sus scrofa
Database: Gene Ontology annotations
Description: A process in which a protein is transported to, or maintained in, a location within a membrane raft.
Identifier: GO:1903044
Synonyms: protein localisation in membrane raft; protein localisation to membrane raft; protein localization in membrane raft
Parent terms: is a protein localization to membrane
Child terms with annotated genes: protein transport into membrane raft (1); protein localization to plasma membrane raft (1)
Aspect: biological process
Evidence codes: IEA electronic annotation

Genes annotated directly (1):
- ZDHHC2 (zinc finger DHHC-type palmitoyltransferase 2): involved in, IEA

Further genes annotated to more specific terms (2):
- FLOT2 (flotillin 2)
- CD24
